microRNA set: ZNF132
Species: Homo sapiens
Database: miEAA, miRTarBase mature

microRNAs (6):
- hsa-miR-122b-3p
- hsa-miR-4668-5p
- hsa-miR-21-3p
- hsa-miR-4735-3p
- hsa-miR-18b-5p
- hsa-miR-18a-5p
